MM1S
Homo sapiens, Harmonizome dataset Sanger Dependency Map Cancer Cell Line Proteomics

cell line derived from Plasma Cell Myeloma Tumour (Cell Model Passports, SIDM01265)

Link: https://cellmodelpassports.sanger.ac.uk/passports/SIDM01265
Set type: cell line
Association: gene-cell line associations by differential expression of genes across cell lines
Measurement: protein expression by mass spectrometry

Higher abundance (98):
ACSF3, ANPEP, ARHGEF11, BACC1, BCAM, BIN2, BRD7, CASP3, CASP6, CASP8, CD59, CDON, CDV3, CEP57, CHMP4B, CLPP, CLPTM1L, CNDP2, CORO7, CRYBB1, CSK, CSTB, CUEDC2, DBI, DHX8,
DNAJC1, DNPH1, DOHH, ENO2, FH, FZD6, GALM, GLA, GMPPB, GYG1, HAGH, HMGN3, HSP90B1, INPP4A, ITGB7, KATNAL2, LAP3, LIMD1, LPXN, LRCH4, LYSMD2, MTCL2, MTMR12, MYDGF, MYOZ2,
MZB1, NAP1L4, NDUFAF3, NHERF1, PABPC3, PABPC4, PARP1, PBXIP1, PDK1, PDXK, PLCH1, PLS1, PLS3, PM20D2, POLR2H, PTK2B, PTPRF, RAB24, RAD23A, RANBP6, RASSF5, RP9, RRM2, SCPEP1, SFXN2,
SH3GLB2, SLC1A4, SLC30A1, SOD1, SPCS2, STK4, SUB1, SVIP, TATDN1, TBL1XR1, THOP1, TIMM13, TIMM8B, TJAP1, TMT1A, TNS3, TOE1, TPD52, TPP2, TUBGCP3, TXNDC5, UFC1, VCP

Lower abundance (97):
AHRR, AKAP13, ANO6, AP2S1, ASB7, BMS1, CD276, CDC23, CDS2, CELF1, CFDP1, CPD, CRBN, CRYZL1, CTNNBL1, DAG1, DAXX, DENND2A, DHCR24, DIABLO, DST, DUSP3, EHMT2, EMG1, ETFA,
GLE1, GMPR2, GNAI3, GNPNAT1, GOLGA2, GOLGA7, GPALPP1, GRAMD1C, GTF3C4, H1-1, HTATIP2, IGF2BP3, INO80B, JAGN1, KIF3B, MAL2, MBD3, MGST1, MLH1, MLLT1, MORF4L1, MPC1, MREG, MRTO4, MTNAP1,
MTND2P3, MTOR, NT5C3B, NUDCD1, NUP37, NUP54, PALS1, PGAM5, PI4K2A, PIGBOS1, PKLR, PPHLN1, PPIL4, PPP2CB, PTCD3, RAI1, RBPJ, REXO4, RMND5A, RPE, SCARB1, SCFD2, SEC23A, SF3B6, SLC25A22,
SMU1, SPRYD4, SRCAP, SRSF9, STK39, STRN3, STX8, SYNE2, TARBP1, TMEM230, TOX4, TPBG, TRAPPC6B, TRIM4, TRPV2, UBE2G1, WARS2, WDR75, WDR82, XAB2, YAP1, YEATS2
